GO term: inositol-3-phosphate synthase activity
Species: Gallus gallus
Database: Gene Ontology annotations
Description: Catalysis of the reaction: D-glucose 6-phosphate = 1D-myo-inositol 3-phosphate. This reaction requires NAD, which dehydrogenates the CHOH group to CO at C-5 of the glucose 6-phosphate, making C-6 into an active methylene, able to condense with the aldehyde at C-1. Finally, the enzyme-bound NADH reconverts C-5 into the CHOH form.
Identifier: GO:0004512
Parent terms: is a intramolecular lyase activity
Aspect: molecular function
Evidence codes: IBA biological aspect of ancestor; IEA electronic annotation

Genes annotated directly (1):
- ISYNA1 (inositol-3-phosphate synthase 1): enables, IEA; IBA
